Organism: Homo sapiens
Source: DSigDB
Evidence: kinase inhibitor profiling, GSK panel

Targets (2):
- FLT3 (fms related receptor tyrosine kinase 3): 12.84% of control activity at 1uM
- KIT (KIT proto-oncogene, receptor tyrosine kinase): 14.55% of control activity at 1uM; 1.85% of control activity at 1uM

Compound: GW577921A
